regulation of hydrogen peroxide-induced cell death (GO:1903205)
Rattus norvegicus, miEAA, GO Annotations indirect mature

microRNAs (5):
- rno-miR-181a-5p
- rno-miR-30a-5p
- rno-miR-30b-5p
- rno-miR-30c-5p
- rno-miR-34a-5p
